Organism: Homo sapiens
Source: Harmonizome dataset Pathway Commons Protein-Protein Interactions
Set type: interacting protein
Association: protein-protein associations from low-throughput or high-throughput protein-protein interaction data
Measurement: association by data aggregation

Genes (3):
COPS5 PEX5 UBC

Set: DDO
D-aspartate oxidase. The protein encoded by this gene is a peroxisomal flavoprotein that catalyzes the oxidative deamination of D-aspartate and N-methyl D-aspartate. Flavin adenine dinucleotide or 6-hydroxyflavin adenine dinucleotide can serve as the cofactor in this reaction. Two transcript variants encoding different isoforms have been found for this gene. [provided by RefSeq, Jul 2008] (NCBI Entrez Gene Database, 8528)
Link: http://www.ncbi.nlm.nih.gov/gene/8528
